microRNA set: sodium ion binding (GO:0031402)
Species: Homo sapiens
Database: miEAA, GO Annotations indirect mature

microRNAs (103):
hsa-let-7b-5p, hsa-miR-100-5p, hsa-miR-10a-5p, hsa-miR-122-5p, hsa-miR-1250-5p, hsa-miR-1252-3p, hsa-miR-1252-5p, hsa-miR-125a-5p, hsa-miR-125b-5p, hsa-miR-1281, hsa-miR-155-3p, hsa-miR-16-5p, hsa-miR-18a-5p, hsa-miR-1911-3p, hsa-miR-192-5p, hsa-miR-193b-3p, hsa-miR-196a-5p, hsa-miR-197-3p, hsa-miR-214-3p, hsa-miR-215-5p, hsa-miR-221-5p, hsa-miR-23b-3p, hsa-miR-24-3p, hsa-miR-26a-5p, hsa-miR-26b-5p,
hsa-miR-29a-3p, hsa-miR-29b-3p, hsa-miR-29c-3p, hsa-miR-30d-5p, hsa-miR-3124-3p, hsa-miR-3155a, hsa-miR-3155b, hsa-miR-3160-5p, hsa-miR-3187-3p, hsa-miR-3190-3p, hsa-miR-3202, hsa-miR-320a-3p, hsa-miR-335-5p, hsa-miR-340-5p, hsa-miR-34a-5p, hsa-miR-34c-5p, hsa-miR-3614-5p, hsa-miR-3619-5p, hsa-miR-3646, hsa-miR-3671, hsa-miR-3672, hsa-miR-3685, hsa-miR-384, hsa-miR-3926, hsa-miR-409-5p,
hsa-miR-411-5p, hsa-miR-4291, hsa-miR-4422, hsa-miR-4433a-3p, hsa-miR-4435, hsa-miR-4453, hsa-miR-4467, hsa-miR-449a, hsa-miR-449b-5p, hsa-miR-4524a-3p, hsa-miR-4524b-3p, hsa-miR-4533, hsa-miR-4538, hsa-miR-4690-5p, hsa-miR-4693-3p, hsa-miR-4701-5p, hsa-miR-4712-3p, hsa-miR-4714-3p, hsa-miR-4716-5p, hsa-miR-4746-3p, hsa-miR-4755-3p, hsa-miR-4768-3p, hsa-miR-4778-3p, hsa-miR-4781-3p, hsa-miR-4786-5p,
hsa-miR-484, hsa-miR-493-5p, hsa-miR-544a, hsa-miR-548au-3p, hsa-miR-548s, hsa-miR-588, hsa-miR-6124, hsa-miR-6500-3p, hsa-miR-651-3p, hsa-miR-6753-5p, hsa-miR-6795-3p, hsa-miR-6823-5p, hsa-miR-6826-3p, hsa-miR-6832-5p, hsa-miR-6835-3p, hsa-miR-6864-3p, hsa-miR-6868-5p, hsa-miR-6875-3p, hsa-miR-744-5p, hsa-miR-760, hsa-miR-761, hsa-miR-769-5p, hsa-miR-8073, hsa-miR-922, hsa-miR-92a-3p,
hsa-miR-93-3p, hsa-miR-939-5p, hsa-miR-99a-5p
